Relations of Homo sapiens RFLNA in curated interaction databases, through Pathway Commons

RFLNA interacts with FBXW7 (HPRD) [PMID 16169070]; FDFT1 (HPRD) [PMID 16169070]; FLNA (IntAct/BioGRID) [PMID 25416956, 32296183]; HNRNPH1 (BioGRID) [PMID 26760575].